Gene set: PMC9314400-41467 2022 31950 MOESM8 ESM.xlsx-COMP FB non-DM DEGs-Unnamed 0 DMPK
Species: Homo sapiens
Database: Enrichr library Rummagene kinases
Study: PMC9314400
Set type: gene sets mined from supplementary tables of open-access papers
Resource: https://rummagene.com/

Genes (575):
CD55, CYTL1, TNFRSF12A, CALD1, RPS23, PDGFD, NDUFB7, RHOB, COL6A1, IFITM2, PTGS2, EGR1, RPL28, FGL2, IER5, GSTM3, GEM, MT1X, TSPO, CAVIN2, NBL1, PPP1R15B, PPP1R15A, CAVIN1, LGI4,
CHST7, GSTM1, TPPP3, NFIX, NFIL3, RPS13, FGFR1, CILP, IGF1, PLPP1, ITGBL1, RPSA, GLIPR1, FBLN1, AKIRIN1, UBE2D3, IGFBP6, SULF2, MAP4K4, CST3, PPP3CA, ECM2, EPHX1, FAU, MAP1A,
CPVL, TMEM165, DDX21, SPARC, NRIP1, FXYD6P3, ADH1A, THBS1, GFRA1, PI16, MAFF, IGFBP3, RGCC, RPS27, CARHSP1, IGFBP2, RBM3, PLEC, A2M, NFKBIA, IGFBP5, KLF10, PGF, RPS18, BEX4,
SLC29A1, MT-CO1, S100A13, RND3, KLF4, RRBP1, PRRX2, ANAPC5, SCRG1, AMOTL2, NFYB, SIRAL2, RGS3, PLPP3, TNRC6C, TPM1, PFDN5, ITPKC, CAB39L, SASH1, SERPINE1, ANGPTL1, MT2A, BTG2, HSPA8,
FEM1C, ADAMTS4, RBPMS, NR4A1, HAS2, CAMK2N1, NNMT, RPLP1, THBS2, VAMP2, S100A10, CSRP2, MT-ND4L, ATP2B1, RPL10A, ADH1B, ACTB, MAP1LC3B2, RPS25, TSPYL6, PRP4K, HEXIM1, GPX4, PRSS12, EMP1,
TOP1, PTN, JUNB, ZBTB16, SIGIRR, PDK4, RPS15A, ADM, IER2, TYMP, MT-CYB, UBA52, PERP, RTL8A, VPS13D, LRRC32, CYSTM1, RGS5, SLC2A14, GBP3, DNAJB1, APOD, HSPB6, GABARAPL1, ECRG4,
CFH, MCL1, MAF, MAP9, RPS28, RPS2, PAMR1, TOMM7, RARRES2, RPL18A, GLT8D2, LRRN3, WEE1, GSN, ABLIM1, VMP1, PIM1, ARID5B, IRF1, FTH1, RPL7A, RPL39, EZR, MIDN, RTL8B,
TPT1P8, BGN, SERPINE2, SERTAD1, ATP6V0D1, SBDS, CRISPLD2, RPL37, MYL9, INMT, TUBA1A, RPLP2, TFPI, CMKLR1, PCLO, TPM2, DHRS3, ASPN, CCL2, BBLN, HSPG2, CD79B, IFIT1B, LAMC1, AHNAK,
LRP6, TSPAN8, GALNT15, KLF6, SSR3, PPP1R14A, AKR1C4, SAV1, PCOLCE2, TCN2, TOPORS, EIF1B, RPS10, G0S2, RPL21, EGR2, SRSF7, MXRA7, PPDPF, ACKR3, DUSP6, ARRDC3, C1QTNF7, NPNT, CCNL1,
RPS6, ALDH1A3, MT-CO2, IFIT1, CITED4, APOC1, SERPING1, IGFBP7, TNFSF10, HLA-DRA, UBALD2, RPL34, YBX1, CES1, ADH1C, RPS9, ATP5F1EP2, RPL3, LRP1, CRYAB, F2R, FBN1, ACTA2, FGFR1OP2, RPL18,
CEBPB, GAS1, CNN1, PTGDS, RPS15, TRA2B, PHLDB1, BASP1, ATP5F1E, KLF9, NUDT4, FXYD1, RPS12, CCN2, SIX2, UQCRB, EMP2, ARHGDIB, RNF13, OLFML2A, SCARA5, ADGRL3, COL4A2, DUSP1, FST,
LGALS3BP, HSP90AB1, NXT1, RPS7, PEMT, TPT1, RPL14, RPL5, CD302, NACA, NOVA1, SLC2A3, PDLIM3, MT-CO3, TSPYL2, PNRC1, AQP1, MFGE8, BEX3, CRABP2, EIF4H, LMO2, PDZRN4, LOXL1, PTPRS,
TLCD4, PSMB4, RACK1, IQGAP2, COL1A2, TMEM176A, SRPX, RPL37A, COL4A1, ADAMTS1, CITED2, SPARCL1, IER5L, THBS4, TRIB1, DDX5, FAXDC2, SOX4, PLA2G2A, FOSL2, CCDC71L, RPL24, F3, SYNPO2, MARCKSL1,
RPL13, ZFP36, GPX3, JDP2, PCDH7, CD9, FLCN, SMARCA1, CYP4B1, TGM2, ZCCHC24, PHLDA1, LAMA2, COPRS, FOSB, DNAJA1, TRAPPC2L, FBLN5, GABARAPL3, SIX1, CXXC5, GAS7, RPL9, COL15A1, S100A6,
IL1R1, GLUL, CFD, SCG2, NOP53, PTGER3, SPRY2, MT-ND1, HSPA1B, ZMAT3, RAB11A, THY1, TMEM100, RPS4X, TRIM47, RPS19, MYOC, MPG, TMSB10, SMOC1, HSD11B1, MICOS10-NBL1, TLE4, PER2, RGS2,
GBP1, RPS16, RPL19, PDGFRB, ENDOG, MFAP5, SH3BP5, RTL8C, S100A16, DLX5, TNXB, DDB2, PLAUR, TSC22D2, MT-ND2, KCNE4, HMCN2, SFRP1, DPT, TSPYL1, IFITM3, IRF2BP2, RPL36A, FILIP1L, S100A4,
RPS29, HTRA3, SLC38A2, F10, MMP3, SPOCK1, RPL37AP8, AKR1C2, MT-ND3, TGFB1, SELENBP1, AKR1C3, CDA, TNXA, FILIP1, XBP1, VCAN, HEY1, KLF2, INTS6, SOD2, ELL2, RERGL, LTBP2, LMOD1,
RPL27, TIPARP, CLU, GBP2, RPL26, NPR3, RPS11, FSTL3, PHLDA3, NAMPT, PPP1CB, MLF1, AKR1C1, EDIL3, KANK2, NFKBIZ, ITM2A, NUAK1, RPS27A, FOS, CTHRC1, RPL32, PRRX1, PYHIN1, SERPINF1,
SHOX2, GADD45G, SPTAN1, CEBPD, ZFP36L2, JUND, CES1P1, MEDAG, TSC22D3, SLITRK4, SLPI, TUBB, AHNAK2, PPP1R12B, NEXN, FGF7, SGCA, LGALS3, CXCL12, RPL35A, HSPA1A, STX12, RPL11, HES1, CSRP1,
MEF2C, PLXDC2, BCL6, RPL36AL, EMP3, CREB5, RPL22, COL1A1, RPS3A, DPYSL3, MT-ND4, GATD3, CADM1, TXNIP, RPL23A, PSAP, COL6A3, SAT1, COLEC12, GADD45B, ELN, SLC25A37, PCDH18, SLC19A2, DUSP8,
MT-ND5, CCNG2, PXDC1, TSHZ2, CYCS, COL5A3, FKBP5, GPRC5A, RPL26L1, RPL30, FXYD5, OAT, RPS14, COMP, AOC3, SOCS3, EEF1D, COL14A1, NR4A2, UGCG, CCN1, UBC, RPS21, RPL15, TSC22D1,
PER1, SFRP4, ID3, RPSA2, CLK1, ATF3, COL3A1, GSTM5, RPS24, DNAJB4, ZFAND5, ERRFI1, FN1, AOPEP, TMEM176B, SPECC1, MYLK, BAG2, IER3, HSP90AB3P, CSRNP1, MEOX1, MAP1LC3B, EFEMP1, GOLIM4,
KITLG, RPS27L, PALLD, MYH11, METRNL, MYADM, UAP1, CDKN1A, TAGLN, VWF, RASD1, ANGPT2, MT-ATP6, EGR3, RPS5, RPL27A, FHL1, FXYD6, MNDA, RPL36, CPE, MBP, SVEP1, PTGES, OSR2
